Disease: Ocular Cicatricial Pemphigoid
Species: Homo sapiens
Database: DisGeNET, all sources
UMLS: C1282359
Class: Disease or Syndrome

Score 0.3 or more (1):
PTGER3

Score below 0.1, mostly text-mined (14):
HLA-DQB1, SERPINH1, HLA-DRB1, TGFB1, BSG, CSF1, IL4, SGCA, TNF, AKR1C3, KLRK1, RBM45, KLRC4-KLRK1, LOC110013312
